Disease: restrictive dermopathy
Species: Mus musculus
Database: Rat Genome Database disease ontology annotations
Description: A skin disease characterized by thin, tightly adherent translucent skin with erosions at flexure sites, superficial vessels, typical facial dysmorphism, and generalized joint ankylosis. Prenatal signs may include intrauterine growth retardation, reduced fetal movements, polyhydramnios, and premature rupture of the membranes. Most infants die within the first week of life.
Identifier: DOID:0060762
Synonyms: fetal hypokinesia sequence due to restrictive dermopathy; hyperkeratosis-contracture syndrome; infantile restrictive dermopathy; lethal restrictive dermopathy; lethal tight skin contracture syndrome; tight skin contracture syndrome
Parent terms: is a Skin Abnormalities; is a Laminopathies; is a Contracture
Child terms with annotated genes: restrictive dermopathy 1 (2); restrictive dermopathy 2 (1)
Evidence codes: IAGP association of genotype and phenotype; ISO sequence orthology

Genes annotated directly (4):
- Slc27a4 (solute carrier family 27 (fatty acid transporter), member 4): IAGP from MouseDO
- Fst (follistatin): IAGP from MouseDO
- Zmpste24 (zinc metallopeptidase, STE24): ISO from CTD; ISO from ClinVar PMID:16297189; ISO PMID:16297189
- Lmna (lamin A): ISO from ClinVar PMID:10080180
